Organism: Canis lupus familiaris
Source: Gene Ontology annotations
Aspect: biological process
Evidence codes: IBA biological aspect of ancestor; IEA electronic annotation; ISA sequence alignment; ISS sequence or structural similarity

Genes annotated directly (3):
- KCNA2 (potassium voltage-gated channel subfamily A member 2): involved in, IBA; IEA; ISS
- KCNB2 (potassium voltage-gated channel subfamily B member 2): involved in, IBA; IEA; ISS
- KCNMA1 (potassium calcium-activated channel subfamily M alpha 1): involved in, IBA; IEA; ISA PMID:8973172

Genes annotated directly: involved in, IBA (7):
- KCNN2 (potassium calcium-activated channel subfamily N member 2)
- SLC12A1 (solute carrier family 12 member 1)
- SLC12A2 (solute carrier family 12 member 2)
- SLC12A3 (solute carrier family 12 member 3)
- SLC12A5 (solute carrier family 12 member 5)
- SLC12A8 (solute carrier family 12 member 8)
- SLC12A9 (solute carrier family 12 member 9)

Genes annotated directly: involved in, IBA; IEA (54):
A0A8I3NFJ8, ABCC9, HCN1, HCN2, HCN3, HCN4, KCNA1, KCNA10, KCNA3, KCNA4, KCNA5, KCNA6, KCNA7, KCNB1, KCNC2, KCND1, KCND2, KCNF1, KCNG1, KCNG3, KCNG4, KCNH1, KCNH2, KCNH4, KCNH5,
KCNH6, KCNH7, KCNH8, KCNN3, KCNQ1, KCNQ3, KCNQ4, KCNQ5, KCNS1, KCNS2, KCNS3, KCNT2, KCNU1, KCNV1, KCNV2, PKD2, PKD2L1, SLC12A7, SLC9A1, SLC9A2, SLC9A3, SLC9A4, SLC9A5, SLC9A6, SLC9A7,
SLC9A8, SLC9A9, SLC9C1, SLC9C2

Genes annotated directly: involved in, IEA (51):
- A0A8I3MJK1
- ABCB8 (ATP binding cassette subfamily B member 8)
- ABCC8 (ATP binding cassette subfamily C member 8)
- AQP1 (aquaporin 1)
- ATP1B3 (ATPase Na+/K+ transporting subunit beta 3)
- CCDC51 (coiled-coil domain containing 51)
- CLNS1A (chloride nucleotide-sensitive channel 1A)
- CNGA4 (cyclic nucleotide gated channel subunit alpha 4)
- FXYD4 (FXYD domain containing ion transport regulator 4)
- KCNAB1 (potassium voltage-gated channel subfamily A regulatory beta subunit 1)
- KCNAB2 (potassium voltage-gated channel subfamily A regulatory beta subunit 2)
- KCNAB3 (potassium voltage-gated channel subfamily A regulatory beta subunit 3)
- KCNC1 (potassium voltage-gated channel subfamily C member 1)
- KCNC3 (potassium voltage-gated channel subfamily C member 3)
- KCNC4 (potassium voltage-gated channel subfamily C member 4)
- KCND3 (potassium voltage-gated channel subfamily D member 3)
- KCNE2 (potassium voltage-gated channel subfamily E regulatory subunit 2)
- KCNE3 (potassium voltage-gated channel subfamily E regulatory subunit 3)
- KCNH3 (potassium voltage-gated channel subfamily H member 3)
- KCNIP2 (potassium voltage-gated channel interacting protein 2)
- KCNJ11 (potassium inwardly rectifying channel subfamily J member 11)
- KCNJ8 (potassium inwardly rectifying channel subfamily J member 8)
- KCNK2 (potassium two pore domain channel subfamily K member 2)
- KCNK5 (potassium two pore domain channel subfamily K member 5)
- KCNK6 (potassium two pore domain channel subfamily K member 6)
- KCNK9 (potassium two pore domain channel subfamily K member 9)
- KCNMB1 (potassium calcium-activated channel subfamily M regulatory beta subunit 1)
- KCNMB2 (potassium calcium-activated channel subfamily M regulatory beta subunit 2)
- KCNMB3 (potassium calcium-activated channel subfamily M regulatory beta subunit 3)
- KCNMB4 (potassium calcium-activated channel subfamily M regulatory beta subunit 4)
- KCNN1 (potassium calcium-activated channel subfamily N member 1)
- KCNN4 (potassium calcium-activated channel subfamily N member 4)
- KCNQ2 (potassium voltage-gated channel subfamily Q member 2)
- KCNT1 (potassium sodium-activated channel subfamily T member 1)
- LRRC26 (leucine rich repeat containing 26)
- LRRC38 (leucine rich repeat containing 38)
- LRRC52 (leucine rich repeat containing 52)
- LRRC55 (leucine rich repeat containing 55)
- MCOLN1 (mucolipin TRP cation channel 1)
- MCOLN3 (mucolipin TRP cation channel 3)
- NRROS (negative regulator of reactive oxygen species)
- SLC24A1 (solute carrier family 24 member 1)
- SLC24A2 (solute carrier family 24 member 2)
- SLC24A3 (solute carrier family 24 member 3)
- SLC24A4 (solute carrier family 24 member 4)
- SLC24A5 (solute carrier family 24 member 5)
- SLC9D1 (solute carrier family 9 member D1)
- SNAP25 (synaptosome associated protein 25)
- TMEM175 (transmembrane protein 175)
- TRPM5 (transient receptor potential cation channel subfamily M member 5)
- WNK4 (WNK lysine deficient protein kinase 4)

Genes annotated directly: involved in, IEA; IBA (13):
- KCNK17 (potassium two pore domain channel subfamily K member 17)
- KCNK18 (potassium two pore domain channel subfamily K member 18)
- KCNK12 (potassium two pore domain channel subfamily K member 12)
- KCNK16 (potassium two pore domain channel subfamily K member 16)
- TMEM38A (transmembrane protein 38A)
- KCNK15 (potassium two pore domain channel subfamily K member 15)
- KCNK10 (potassium two pore domain channel subfamily K member 10)
- TMEM38B (transmembrane protein 38B)
- KCNK4 (potassium two pore domain channel subfamily K member 4)
- KCNK3 (potassium two pore domain channel subfamily K member 3)
- KCNK13 (potassium two pore domain channel subfamily K member 13)
- KCNK7 (potassium two pore domain channel subfamily K member 7)
- KCNK1 (potassium two pore domain channel subfamily K member 1)

Further genes annotated to more specific terms (27):
- A0A8I3P4I4
- LETM1 (leucine zipper and EF-hand containing transmembrane protein 1)
- ATP1A1 (ATPase Na+/K+ transporting subunit alpha 1)
- KCNE5 (potassium voltage-gated channel subfamily E regulatory subunit 5)
- KCNJ14 (potassium inwardly rectifying channel subfamily J member 14)
- ATP1B2 (ATPase Na+/K+ transporting subunit beta 2)
- KCNJ2 (potassium inwardly rectifying channel subfamily J member 2)
- ATP4B (ATPase H+/K+ transporting subunit beta)
- SLC12A4 (solute carrier family 12 member 4)
- KCNJ6 (potassium inwardly rectifying channel subfamily J member 6)
- ATP4A (ATPase H+/K+ transporting subunit alpha)
- ATP1B1 (ATPase Na+/K+ transporting subunit beta 1)
- ATP1A3 (ATPase Na+/K+ transporting subunit alpha 3)
- ATP1A2 (ATPase Na+/K+ transporting subunit alpha 2)
- ATP12A (ATPase H+/K+ transporting non-gastric alpha2 subunit)
- KCNJ1 (potassium inwardly rectifying channel subfamily J member 1)
- KCNJ10 (potassium inwardly rectifying channel subfamily J member 10)
- A0A8I3PYI8
- KCNJ13 (potassium inwardly rectifying channel subfamily J member 13)
- SLC12A6 (solute carrier family 12 member 6)
- KCNJ12 (potassium inwardly rectifying channel subfamily J member 12)
- KCNJ16 (potassium inwardly rectifying channel subfamily J member 16)
- KCNJ3 (potassium inwardly rectifying channel subfamily J member 3)
- KCNJ15 (potassium inwardly rectifying channel subfamily J member 15)
- A0A8I3N421
- KCNJ9 (potassium inwardly rectifying channel subfamily J member 9)
- GHITM (growth hormone inducible transmembrane protein)

GO term: potassium ion transmembrane transport
A process in which a potassium ion is transported from one side of a membrane to the other.
Identifier: GO:0071805
Synonyms: potassium ion membrane transport
Parent terms: is a potassium ion transport; is a monoatomic cation transmembrane transport
Child terms with annotated genes: potassium ion export across plasma membrane (10); mitochondrial potassium ion transmembrane transport (4); potassium ion import across plasma membrane (37)
